purine ribonucleotide biosynthetic process (GO:0009152)
Caenorhabditis elegans, WormEnrichr library GO Biological Process AutoRIF Predicted zscore

Set type: genes predicted for the term from their co-expression with genes already linked to it

Genes (200):
aat-5, abts-3, acy-1, acy-2, aex-3, amt-3, apt-9, arcp-1, arrd-6, bug-1, C03H5.6, C26D10.6, C29H12.6, cab-1, cah-6, cal-4, camt-1, ccb-1, cdka-1, cest-19, cfi-1, cha-1, che-12, ckk-1, ckr-2,
cla-1, clh-2, clip-1, cmk-1, cpna-5, daf-37, daf-5, dgk-1, dgk-3, dgk-5, DH11.5, dlk-1, dmsr-1, dmsr-8, dop-2, dop-5, dyc-1, dyn-1, eat-4, egl-10, egl-19, egl-2, egl-21, egl-8, exp-2,
F10E7.9, F19C6.3, F20D6.8, F21D12.3, F28E10.1, F32B5.7, F54E4.3, F54G2.1, F57C7.4, flp-1, fmil-1, frm-3, frm-8, gar-1, gar-2, gbb-1, gbb-2, gfrl-1, glb-24, glb-25, glc-3, glr-5, gpa-7, gpcp-1, gpr-158,
H01G02.3, H10E21.5, H11E01.3, hda-4, hif-1, hlh-30, ida-1, ilcr-1, inx-1, jip-1, jnk-1, jph-1, K02F2.5, K05F1.6, kcc-2, kcnl-1, kcnl-3, kin-1, kin-29, klp-4, kvs-3, lec-3, lev-10, lgc-39, lgc-56,
lim-9, madd-4, marc-5, mec-1, mfsd-6, mgl-3, mpz-1, nca-2, ncx-4, nep-11, nep-21, nep-26, nhr-1, nlp-14, npr-2, npr-7, nrsn-1, nrx-1, nssp-70, olrn-1, pde-1, pde-3, pde-4, pdf-1, pdfr-1,
pghm-1, pitp-1, plc-1, pll-1, prhg-1, ptl-1, ptp-3, qui-1, rab-3, rbf-1, rga-6, rgs-6, rhgf-1, rimb-1, rpy-1, sad-1, sbt-1, scd-2, seb-3, shk-1, shl-1, sipa-1, slo-1, slo-2, snt-4,
sol-1, srsy-2, sul-2, syd-1, T12A7.2, T13H5.1, T28D6.4, T28D6.5, tag-180, tax-6, tbc-16, tbc-8, tmc-1, tmem-132, tom-1, tpa-1, trk-1, trp-2, twk-17, twk-2, twk-43, tyra-3, ubc-17, unc-1, unc-10,
unc-103, unc-104, unc-13, unc-14, unc-18, unc-2, unc-25, unc-36, unc-41, unc-43, unc-49, unc-58, unc-7, unc-73, unc-77, unc-79, unc-80, unc-9, VM106R.1, W05H12.1, Y54G2A.26, Y73F8A.5, ZC581.9, zfh-2, ZK265.7
